Acquired Kyphoscoliosis
Homo sapiens, DisGeNET, all sources

UMLS: C0600033
Class: Acquired Abnormality

Score 0.1 to 0.3 (139):
HOXA11, HOXC10, HOXD10, HOXD11, FBN1, FKBP14, PIEZO2, STAC3, ACP5, ACTA1, ACTB, AKT1, ATP6V1E1, ATRX, BRAF, CBS, CHAT, CLIC2, COL2A1, COL12A1, COL13A1, DNA2, DNMT3A, SLC26A2, MEGF8,
EGR2, ELN, ERCC1, ERCC2, ERCC6, EXTL3, FKTN, FLNA, FUT8, H1-4, HRAS, HSPG2, ITGA7, KCNA1, KRAS, LAMA2, LMNA, LRP5, MAPT, MECP2, MMP2, MPZ, MYH3, MYL2, MYO9A,
NDUFS3, TONSL, NONO, NOTCH2, NRAS, PEX7, PMM2, PMP22, MAP2K1, PTCH1, PTPN11, ALDH18A1, RPS6KA3, RYR1, SLC1A2, SLC18A3, SLC25A1, SMS, SNAP25, SON, SOX9, SURF1, VAMP1, TPM2, TPM3,
AIMP2, NAA10, IKBKG, PTCH2, CCN6, PAPSS2, CTDP1, HACD1, CRLF1, AIMP1, COG1, RECQL4, CHST3, TELO2, ZMPSTE24, TUBB3, TUBB4A, POMT1, FARS2, DLL3, CLP1, POLR3A, PNKP, B4GALT7, RAB3GAP1,
RAB18, SPART, ATP6V0A2, DSTYK, SETBP1, TCTN3, NSDHL, MLXIPL, SUFU, RAB23, MAP3K20, GDAP1, BCOR, RBM28, TMEM165, WDR45B, JPH1, NUP107, SELENON, PRX, TRPV4, SLC5A7, FKBP10, GZF1, MRPS34,
FKRP, TTI2, SBF2, SLC10A7, ATAD1, PPP1R15B, GORAB, B3GALT6, SYT2, HGSNAT, MESP2, KY, AGRN, CRPPA

Score below 0.1, mostly text-mined (10):
SEMA6A, COL5A1, GPC5, GUSB, HLA-B, MYH7, PAX1, PLOD1, GAN, POSTN
